Organism: Homo sapiens
Source: Enrichr library GeDiPNet 2023
Set type: genes associated with a disease
Resource: http://gedipnet.bicnirrh.res.in/

Genes (22):
ADA2, GATA1, RPL11, RPL15, RPL18, RPL26, RPL27, RPL31, RPL35, RPL35A, RPL5, RPS10, RPS15A, RPS17, RPS19, RPS24, RPS26, RPS27, RPS28, RPS29, RPS7, TSR2

Gene set: Blackfan-Diamond Anemia
